Factor: KAT6A (lysine acetyltransferase 6A)
Species: Homo sapiens
Database: ChIP-Atlas target genes
Method: ChIP-seq peaks within 1 kb of the transcription start site, averaged over public experiments; at most 1,000 genes are listed

Genes ranked by mean peak score (1000):
RGPD8 RGPD5 CDR2 RPS29 KCTD6 KLF5 RGPD6 IRF2BP2 GMEB1 SDK1 KIAA1549 SMARCD2 PRC1 ABCD3 TLE4 RAB11B MAPKAPK2 KCTD12 TTLL12 MTRNR2L2 SLK ARID3B ZNF592 USP6NL ZBTB8A
PPP1R12C URB2 TAF5L TMEM248 MYCBP2 CLIC4 ASXL3 ZNF76 SLC2A4RG LLGL1 NME2 KCNIP3 MAGI3 FLYWCH1 PPP3R1 RBBP7 ZNF713 SLC71A2 ARHGAP26 ZNF48 PDE8A TMEM80 DEAF1 SPRY2 SPAG9
NDFIP1 LUZP1 C17orf58 KMT2C BEND7 SLC5A3 MRPS6 AGO2 NR2C1 EHMT1 PPM1E PABPC4 CALM1 GTF2A1 DCAKD ENHO PHIP FOXD1 SH3GLB1 MED13L ZC3H7A SPATS2 LPGAT1 PYGO2 LOC101928120
MED13 PDS5B KHSRP FBXO30 DAZAP1 NRARP BUD13 CIC MEF2A SUGP2 ARMC6 CAPN7 VKORC1L1 TRIM24 LRIG1 SOX21 DNAJC5 AGTPBP1 POGZ MAPK1 FOXK2 FBRSL1 ARID1B PRKD3 FYN
CACNA1C SH3PXD2B UBE2QL1 CDC7 PKNOX1 L3MBTL3 KDM7A B4GALT6 PPP6R1 FOXF2 AXIN1 CEBPG SPCS3 STXBP5 GALNT1 NAP1L4 ZBED4 GBX1 SORT1 CLSPN CACNA2D1 HIPK3 ABHD17C PBX3 ID4
CEP85L NSD3 ZBTB18 YBEY MCM3AP CCDC117 FAM107B MAFF SLC71A3P GAS1 SPEN GJC1 DGCR8 SOX2 RASSF8 SUN2 UBN2 TCF3 SOD2 SFMBT1 TLNRD1 FKBP5 JPT1 AMD1 KLHL11
HNRNPAB SLC35E2B CTNNBIP1 ANXA4 AAK1 TBC1D10B TCF19 CCHCR1 MSANTD3 FLNB BRAF PCDH9 HMGA1 PCNT C21orf58 CSNK1G3 CDR2L FOXN3 ADCY3 PSKH1 MAP3K6 H3-3B RABL6 PRKCD CDC42EP1
PTGFRN CSNK1E EML1 ZNF362 SACM1L SREK1 YPEL5 PCYT2 KHDRBS1 ATAD2B TMED9 DNAJA1 APTX USP25 IQSEC1 WRNIP1 ATMIN TMCC1 SIK3 CNOT6L SSH1 GAA GAREM1 CDK19 TNRC6B
QKI PTPRU EID2 BOC EEIG2 BRD3 ZNRF3 ADGRL1 FBXL3 PTPN9 ASXL1 BPTF PCMTD2 CABLES1 TMEM39B SIPA1L2 UBE3C DENND5A SNX9 RBBP8 PPM1D MCM9 KANSL1 YWHAQ CDV3
TMEM184B NBL1 SPSB1 IVNS1ABP UIMC1 TP53BP2 RNF157 JMJD1C FDX1 PODXL2 PEAK1 HMG20A C3orf70 FAM89A DST BEND6 SESN2 ENAH ZCCHC3 TARS3 WNT9A ZDHHC7 FAM53B NOTCH2NLB SF1
RAVER1 MPRIP SCAF8 DGKD CREM WTAP SMARCA4 PLEKHA1 PPA1 ARHGEF11 AKIRIN2 PCBP2 KDM3B EEF1A1 ARHGAP17 SIMC1 GLCCI1 RYK PRDM2 DEK CRTC2 TBXAS1 RMND5B HIPK2 SBK1
ACLY MGAT4A TOP2B BRI3 REXO1 PKN3 JUND SPTBN2 AZIN1 GNAZ AKAP13 HIP1R USP42 GTPBP1 SMG1 RYR2 BIRC2 NEK7 COMMD3-BMI1 COMMD3 SHB NR1D2 LIMS1 N4BP2 HMGN1
CHSY1 RASA4 KMT5A ZBTB17 CEBPB VAV3 KDM4B FGF2 ECI1 USP12 NAB1 RNF214 PCSK7 HGSNAT SNRK KIF13A ZNF326 EGLN1 ZNF318 REPIN1 ANKRD12 SERTAD2 CKS2 ZFAND6 ENGASE
CLIP1 ARIH2 LMNB1 DSE TEAD4 EEIG1 ZC3HAV1 CCDC107 METAP1 SKI MAP3K2 BSN NFATC2IP MRTFA PFN2 MAP2K1 TBX1 ITSN1 GKAP1 HNRNPU CTXN1 ARF6 NUDT4 ELOVL2 E2F8
SCRN1 FZD5 RBFOX2 HTATSF1 BLM NR2C2 CELF4 C19orf25 RIMKLB PLEKHO1 FAM131B CREBBP PLEKHA7 MAPK9 HNRNPD UBC TTL ELAVL1 CNOT6 WWP1 SRSF4 KIAA0930 CEP68 GALNT2 POLR2J3
FOXD3 ZNF704 RUFY1 PRDM5 GXYLT1 SLTM FMR1 GALNT10 BAZ1A ATP1B3 TRAF3 TBC1D10A NFIA HOXD11 TMEM178B RNF10 PHC2 C1orf53 MAP3K3 BRD1 DIDO1 RBM17 ARHGAP39 RBBP6 RPS6KA5
DGLUCY ZNF786 NOTCH2NLA FGFR1 TPT1 LSM4 FGF18 PGBD5 FEM1A RNPC3 MTHFS GINS4 SPATS2L PCSK6 NOTCH2NLC ULK1 HOMER2 ZNF598 XPO6 TARBP1 GRB10 ZNF398 VCP ZFAND3 HDHD5
IMPACT GRK6 RNF11 FAM171A1 CYTH3 TNRC6A ZNRF1 THOC7 SNTB2 ATXN7 SPATA1 RERE HEXD GNG5 AKAP1 TCTA RHOA FHOD3 ZMYND11 PBRM1 GNL3 ECPAS CRYZL1 RAD52 CECR2
MTRNR2L8 B4GALT7 SRSF2 RMC1 MFSD11 SULT4A1 SETD1A FOXQ1 CCNY ADSS2 PKD1 EP300 DDX17 SLC22A23 HECA EFR3B AGO4 SAMD5 ZNF282 TIAM1 LOC150051 H3-3A CPSF6 EPHA6 RUBCN
PHF10 GSPT1 FYTTD1 KLF15 SGPP1 CHD7 SLC1A4 ZMIZ1 MIDEAS YAF2 RALGPS2 PPIA PLXND1 TBL1X PTBP3 LRRC8D NAA10 AKAP7 PANK3 CD83 BCL7B RCL1 THAP7 CUL1 TMEM268
NOS1AP SLC71A1 MAZ HELZ ERF MCRIP1 PHPT1 LRFN4 GLTP DCAF12 EPB41 NKAIN2 DYNC1LI1 BCR THAP12 MRPL40 HIRA GVQW3 ZNF367 TBC1D16 RASA4B H2AZ2 EIF4G3 TMEM117 YBX1
UCHL3 PELI1 COMMD6 TOP1 PROSER2 INO80C HNRNPH1 COX20 PTK7 SLC4A7 RYBP METTL9 GID4 ATPAF2 UBE2F PREX1 KAZN PRR14 PRKAR2A LIN9 FHIP2A DNMBP CARNMT1 PURB BACH1
WHAMM GPRIN1 CBFB LYSET STUM MOAP1 TCF7 ATXN1 GATAD2B NPTX1 AFDN TMEM150C SUSD6 DEGS1 ABCC1 MIB1 BCLAF1 QTMAN DYNLT1 MAST2 MAP3K5 LRR1 ADGRB2 WEE1 TSEN2
RHEB CAMSAP2 POU2F1 VRK1 MAF KIF1B EPC1 ST7 ELK4 AGPAT3 PUSL1 PTPRF ACAP3 ANKLE2 RCAN1 NDFIP2 TBC1D8 PRRC2B MARK2 NUDT2 METTL8 KIF24 DCAF17 CSNK2A2 CMTM4
NTNG1 MCMBP PTPN14 FNDC3B DNAJB1 PHLPP1 MAT2A REPS1 DMWD FARP1 B3GALNT2 ZBTB10 PLEKHF2 DGCR2 ABHD12 RNF19B MAN2A2 SOS2 KTN1 HLCS ST3GAL2 EPS15L1 SOX12 ZMYND19 UBTF
LIFR CLTCL1 CISD3 CEP131 SUZ12 RANBP9 NRBP1 SUMO2 NKIRAS1 WDR91 TRAF7 RAPGEF2 KIAA0232 RNF130 NCOA5 CHKB ERRFI1 MEX3B INPP4A HNRNPDL ENOPH1 DCBLD1 ADD1 TMEM201 TCFL5
SREBF2 CBL AXIN2 KLHDC2 SPINDOC EPM2A SLC6A8 REV3L PDXDC1 CUX2 CREBRF ZYX GDI2 TTC28 TCP11L2 MAML1 BROX AIDA KDELR2 ACVR2A TMEM181 NCKAP1 RAB4B SBNO2 MAEL
ILDR2 CPD JAZF1 REEP3 EIF5 ST8SIA6 PPM1B DGAT1 SPTSSA CLUH TRIM33 SLC41A2 SRSF6 LRP8 TP53I11 DNAJC6 WRN PURG NFKB1 N4BP1 GINM1 FANCC TUBA1B RGS2 FNBP1L
UBAC1 NVL GPR146 CDKN1C ABHD3 POGLUT3 FGFR2 BRPF1 TEX261 SULF2 COP1 USF2 TTC13 KLF16 TSKU PDXP PPP2R2D PLEKHG1 OTUD7B NFYC LHX6 UBE2V2 PPIL4 KDM6A CAMTA1
ANKRD9 RPS6KA3 PIAS4 ARL8B ANK1 KAT2B VANGL1 PTCD1 CPSF4 IPO9 GLS MAP7 FRAT2 CHST10 RNF146 DENND2B WAPL SMIM19 SLC20A2 NUP153 LCOR HDAC4 BAIAP2 SRPK2 SLC25A5
DENND11 CKB NCAPD2 MRPL51 FBXO34 FAM193B FBXO11 CDON SLC24A1 PHF2 INTS14 DACH1 UBTD2 PRICKLE1 NT5C2 NOTCH2 MYO1D KPNA4 CCDC137 DUSP1 RNF182 CELF2 CDH24 ADAT1 NFIC
EIF4EBP2 TRIB1 SOCS5 SAMD8 LAMA3 ELAC2 ARID5A ZBTB11 PLXNA2 OAT MAP4K4 KIF23 TJP1 RANBP2 BEND3 IER5 DOCK7 RNPEPL1 RAB40C DGKE COTL1 C17orf67 PGP PGAP6 CDC42
SLC35D1 NCOA1 NAMPT LRP6 CHMP4B NBPF1 FAM120AOS FAM120A NFE2L3 HK2 SLAIN1 FBXL14 E2F3 BANP PRDX6 USP34 TBC1D9B RTRAF CSK CMPK1 NUDT3 SMURF1 NCOR2 ORC2 GCH1
TOB1 RANGAP1 PYGB NSD1 EPB41L2 ADNP WDR45B PPP1R13B ODF2 PAXIP1 GTF2IRD2B ARHGEF12 ARF1 ATAD3B TLE1 PPP4C ITGA9 PWWP2A MNX1 PCIF1 MXI1 GPR137B EPN1 ACAT2 TNS2
SYT7 NFKBIA GATAD2A TRNP1 SPTLC2 PRKAA1 PGAM5 CTCF BRI3BP ZFP36L2 HHAT KAT6B DHTKD1 PIM3 ADRM1 MAP3K20 HESX1 DYNC1H1 APPL1 NEO1 LUC7L RNF138 PNRC1 COPRS CKAP4
CEP85 PRKCA OPN3 KDM3A ITPR2 CHML AGAP3 ZXDC TTC3 PIGP FAM117B ZC3H18 B3GNT5 TRAPPC8 HRAS VGLL4 USP7 HNRNPM TCF25 TCF12 NECTIN1 EZH2 BICD2 BCAR3 SLC25A6
PHF3 MAPK1IP1L WASHC1 USP1 SLC25A33 OGDH VDAC2 UBE2I TPTEP2-CSNK1E WAC HAT1 BTBD1 MAP3K4 HOXC13 TGFBR1 SYNE2 ADIPOR2 MANSC4 KLHL42 GDF11 CTPS1 ARHGEF10L TAF4B RNF103 RHOU
PPARA NDUFC1 NAA15 MMD DONSON HAPSTR1 AHCYL2 VPS4A TFEB TDRD7 PTBP1 SANBR ATP11B ZBED5 NSMCE4A MYH9 LRRC20 LIG3 CDK2AP1 ABI2 ZFX SDF4 PACS2 BRF1 B3GALT6
APLP2 ZNF644 MTHFD1L JPH3 RNF19A ATF3 GCNT4 RXRA MORF4L1 MIER2 MATCAP2 ANLN JAK1 IRF2BPL ZNF746 TEX2 CAP2 KIF5B SYN2 EIF1 RPRD1A NRTN NEBL UNC13B INPP5A
C1GALT1 TRMT2A RANBP1 DTNA WDR41 TMEM131 STK11 KLHL23 GOLPH3 GAN ZCCHC24 STX11 DENND5B CCNE1 BRAP ACAD10 TOE1 MUTYH DGKH BCL7A TMEM179B NFIX COPS3 WDR47 SERPINB6
